# decreased triglyceride level

Organism: Mus musculus (genes given as human orthologs)
Source: Harmonizome dataset MPO Gene-Phenotype Associations
Set type: phenotype
Association: gene-phenotype associations from phenotyping studies of knockout mice
Measurement: association by various assays depending on phenotype

reduced concentration of naturally occurring esters of three fatty acids and glycerol; triglycerides are widespread in adipose tissue, commonly circulate in the blood in the form of lipoproteins, and are involved in the process of bidirectional transference of adipose fat and blood glucose with the liver (Mammalian Phenotype Ontology, MP_0005318)

Genes (181):
PPP1R3B ADIPOR2 PCK1 HIF1AN LEP G0S2 THRSP CAV1 SIRT7 CBL MC3R BAG3 LDLR UCP1 CREBBP CDKAL1 DNAJC15 NR1D1 NKX2-3 KISS1R UMOD SLC5A10 INSIG1 JUND PITX3
C3 ABHD5 SLC13A5 SOCS2 ANGPTL3 FABP4 PANK1 PLIN2 MOGAT2 RNF10 CAPZB HTR2C LIF PPARG MFSD2A SLC51A LPIN1 CHRM3 MARK4 PITPNA FABP6 SLC16A1 APOC3 TMEM167A UBR1
GSTK1 FFAR3 ACOT13 AEBP1 INPPL1 KLB NCOA3 MIA2 NXPH4 INS PMCH IGFBP3 SREBF1 JAK1 AMACR ABCB11 ANGPTL8 ELMOD1 ITPRID2 SRA1 CEBPB SCD PIK3CB PRKCD UCP3
DGAT2 PDE6B AQP3 CRBN HSD11B1 HPN APOE APOA4 CES1 DUSP1 MAPK8IP1 PHYH LIPE MSTN CD36 NEGR1 TNF SORBS1 DGAT1 PRKAB1 MARK2 APOF PLIN4 PPARGC1B CLPS
FOXO1 LEPR NR2C2 STARD10 TRPC3 USHBP1 MGLL HNF4A LMNA AGRP GATM PRKG1 PTPN1 OSTM1 GCGR DLL1 SPART CIDEA GRIN2D AKT2 SLC27A5 SGMS2 FAM117B SCP2 CBX6
THRB PNPLA2 PLIN5 ARHGEF4 ARRDC3 MIR122 CNOT3 CAT CIDEB MTTP ENTPD5 WWOX CIDEC SGO2 PRKAR2B PPARGC1A SPP1 TLR4 CISD2 CRHR2 RETN SERTAD2 OED PLA2G12B GALC
CACNA1B FABP1 SIK3 FGF23 LRP6 HSD3B7 FABP3 CXCL14 HCN4 APOM GHR PIK3R1 MYO7A AKT1 FFAR1 G6PC2 SERPINE1 LGALS12 INPP5K ELK4 AHSG ANGPTL4 GNAS CEACAM1 USH1C
GPAM SLC38A10 PPARD BSCL2 APOB FOXA1

Link: http://www.informatics.jax.org/searches/Phat.cgi?id=MP:0005318
